# Tenofovir Disoproxil Fumarate

Organism: Homo sapiens
Source: DSigDB
Evidence: text mining of abstracts

Genes named with it (6):
- RAPGEF5 (Rap guanine nucleotide exchange factor 5): PMID 22120479, 21857491, 24052632, 22943210, 24706031
- HLP (hyperkeratosis lenticularis perstans): PMID 22748590, 23963204, 22748591, 24100879, 23681436
- SRY (sex determining region Y): PMID 24508782, 23633402, 24093809, 22067069, 23337366, 23994382
- FGF23 (fibroblast growth factor 23): PMID 22462533, 22462533, 24706031, 24706031, 24002093, 24002093
- CD4 (CD4 molecule): PMID 22024421, 23815472, 23204147, 23484373, 24615629, 23739150
- NLRP2 (NLR family pyrin domain containing 2): PMID 23337366, 24088045, 22997147, 24021289, 21811136, 21917892
